Organism: Homo sapiens
Source: Harmonizome dataset OMIM Gene-Disease Associations
Set type: phenotype
Association: gene-phenotype associations by literature evidence for phenotype-causing gene mutations
Measurement: association by literature curation

Genes (1):
FH

Gene set: fumarase deficiency
Fumaric aciduria (FA), an autosomal recessive metabolic disorder, is most often characterized by early onset but non-specific clinical signs: hypotonia, severe psychomotor impairment, convulsions, respiratory distress, feeding difficulties and frequent cerebral malformations, along with a distinctive facies. Some patients present with only moderate intellectual impairment. (Orphanet Rare Disease Ontology, Orphanet_24)
Link: http://www.omim.org/entry/606812
